Organism: Homo sapiens
Source: Enrichr library Elsevier Pathway Collection
Set type: genes taking part in a curated pathway
Resource: http://www.transgene.ru/disease-pathways/

Genes (30):
- AMBN (ameloblastin)
- AMELX (amelogenin X-linked)
- AMTN (amelotin)
- BCL11B (BCL11 transcription factor B)
- BMAL1 (basic helix-loop-helix ARNT like 1)
- BMP2 (bone morphogenetic protein 2)
- BMP4 (bone morphogenetic protein 4)
- BMPR1A (bone morphogenetic protein receptor type 1A)
- CLOCK (clock circadian regulator)
- DLX1 (distal-less homeobox 1)
- DLX3 (distal-less homeobox 3)
- DLX6 (distal-less homeobox 6)
- ENAM (enamelin)
- GLI2 (GLI family zinc finger 2)
- ID1 (inhibitor of DNA binding 1)
- KLK4 (kallikrein related peptidase 4)
- MMP20 (matrix metallopeptidase 20)
- ODAM (odontogenic, ameloblast associated)
- PTCH1 (patched 1)
- RUNX2 (RUNX family transcription factor 2)
- SHH (sonic hedgehog signaling molecule)
- SMAD1 (SMAD family member 1)
- SMAD4 (SMAD family member 4)
- SMAD5 (SMAD family member 5)
- SMAD9 (SMAD family member 9)
- SMO (smoothened, frizzled class receptor)
- SRF (serum response factor)
- SUFU (SUFU negative regulator of hedgehog signaling)
- TBX1 (T-box transcription factor 1)
- TUFT1 (tuftelin 1)

Gene list: Enamel Formation Disruption
